# type III intermediate filament

Organism: Rattus norvegicus
Source: Gene Ontology annotations
Aspect: cellular component
Evidence codes: IBA biological aspect of ancestor; IDA direct assay; IEA electronic annotation; ISO sequence orthology; TAS traceable author statement

A type of intermediate filament, typically made up of one or more of the proteins vimentin, desmin, glial fibrillary acidic protein (GFAP), and peripherin. Unlike the keratins, the type III proteins can form both homo- and heteropolymeric IF filaments.

Genes annotated directly (5):
- Vim (vimentin): located in, TAS PMID:1540169
- Des (desmin): located in, IDA PMID:12529857
- Prph (peripherin): is active in, IBA | located in, IDA PMID:2624740; ISO
- Upp2 (uridine phosphorylase 2): located in, IEA; ISO
- Vmac (vimentin-type intermediate filament associated coiled-coil protein): is active in, IBA | located in, IDA PMID:14985129

Identifier: GO:0045098
Parent terms: is a intermediate filament
